# Nfatc2

Organism: Mus musculus
Source: miEAA, TransmiR Transcription factors precursor

microRNAs (26):
- mmu-mir-101c
- mmu-mir-130c
- mmu-mir-1901
- mmu-mir-29b-2
- mmu-mir-29c
- mmu-mir-3092
- mmu-mir-3473e
- mmu-mir-5103
- mmu-mir-5107
- mmu-mir-5130
- mmu-mir-6896
- mmu-mir-6945
- mmu-mir-6946
- mmu-mir-6962
- mmu-mir-6974
- mmu-mir-698
- mmu-mir-6980
- mmu-mir-6981
- mmu-mir-7011
- mmu-mir-702
- mmu-mir-7031
- mmu-mir-7059
- mmu-mir-7081
- mmu-mir-8097
- mmu-mir-8112
- mmu-mir-8119
